Organism: Homo sapiens
Source: ChIP-Atlas target genes
Method: ChIP-seq peaks within 1 kb of the transcription start site, averaged over public experiments; at most 1,000 genes are listed

Genes ranked by mean peak score (1000):
MTRNR2L8, MTRNR2L2, HEXA, ALDH18A1, GRB7, LAMP1, HNRNPA2B1, CBX3, GET4, SLC39A10, EPC2, WDTC1, AP5Z1, SLC45A4, DDX17, EIF4G2, NUDT3, STRBP, SLC25A25, NAIF1, GABARAP, SEPTIN7, VMA12, POLDIP2, WASHC2A,
KAT5, WASF2, MRPL45, WASHC2C, ERAL1, UBE2Q1, NEURL2, CTSA, GPR137, BAD, POLR2J3, CDK4, HAGH, FAHD1, SFSWAP, GSK3B, ATP6V0D1, NAGPA, RSF1, AAMDC, SPNS1, MSMO1, CRBN, RPGRIP1L, FTO,
RGPD2, RGPD1, UBE3B, TRMO, RBBP8NL, RBM48, PEX1, MTBP, MRPL13, DAGLA, GRHL2, PSMD3, MDM2, SKIL, SUMF1, RAE1, SLC35B1, CUTA, CLCN7, HES1, SMARCD2, USP49, TOMM22, C1orf174, DDX42,
CCDC47, SRSF1, SUPT7L, SLC4A1AP, RPUSD4, SIRAL1, C8orf33, GBA1, ILF3, STARD3, TRIB1, ISY1-RAB43, ISY1, ZZZ3, POLR3F, DZANK1, SERPINI1, PDCD10, COMMD9, RBBP5, MTHFR, CLCN6, SOCS2, MAN1B1, STX16,
LZTR1, STAT6, TSR3, GNPTG, ATP6V1G1, THAP7, VPS50, HEPACAM2, UNC13D, VPS33A, BHLHE40, RUMY3, SRGAP2B, RUMY4, MIEN1, OSGEP, APEX1, ZNF335, SLC35A5, ATG3, PGAP3, ERBB2, UVRAG, TBL1X, TRMT2A,
RANBP1, CCDC59, MCOLN1, FANCA, PSMB7, POLR2J, CLPTM1, AURKAIP1, SUPV3L1, SUPT6H, SDF2, SNRPE, TFPT, PRPF31, IDH3B, RPS26, RAD9A, BLOC1S1, SMN2, SMN1, DMAC2, YJU2, NUP214, SRGAP2, RUMY1,
FASTKD4, WASHC5, NSMCE2, MOCS3, DPM1, VIRMA, TET3, POLR2J2, ZNF408, ARHGAP1, RIMOC1, ATF3, SALL4, XPO7, CLN3, MRTO4, EMC1, HPS5, GTF2H1, INO80C, SRI, PDAP1, BUD31, SLC25A53, TSFM,
GET3, TOP3A, SMCR8, PFKM, YAP1, CDKAL1, SLC25A45, MFSD1, PPP6R1, ZNF165, SAP30BP, RECQL5, CASC3, ATP5MF-PTCD1, ATP5MF, NME1-NME2, NME1, DOK7, SLC4A2, SLIRP, ALKBH1, DVL2, PAXBP1, TRMT1, UQCC4,
ZSCAN22, PCIF1, U2SURP, CEP162, ZNF383, UBE3C, ZDHHC6, VTI1A, AMDHD2, EIF2D, SENP1, CDK12, ARHGAP32, FLOT2, TAS1R1, NOL9, WWOX, SLC25A11, RNF167, AXL, ZSCAN25, ATAD2, PMS1, ORMDL1, MTRNR2L9,
ZBTB45, SMG7, GATB, MEF2C, GFM1, ITFG2, MEMO1, FLOT1, MRPS15, SACK1A, PTBP1, KRR1, UBE2B, CDKL3, HUS1, PIP4P1, RTF2, CLSTN1, DDX41, DNAJC11, NUP107, ZNF668, VAC14, GP1BB, INTS10,
KAT8, SH3GL1, NDUFA2, IK, SUMO3, WBP2, E2F6, COXFA4, PHAX, ZNF576, IRGQ, TRIP4, CCNT1, LANCL2, ECH1, ANKS6, UBAP2L, LTAP1, SEMA3B, SSBP1, ADGRB3, MOB1B, CCDC97, MIER1, DAZAP1,
RAD51AP1, FERRY3, RRP15, PSME3, UBE2I, SHLD2, GLUD1, HNRNPH2, SUSD4, ST7, TNC, KANSL3, SLK, SRGAP2C, KCNMA1, RUMY2, TJP2, FGGY, SUMO2, NGDN, TPP1, ALG6, HM13, SCAMP5, PPWD1,
CENPK, UBQLN1, WDR62, THAP8, OTUD7A, THRAP3, USP30, XRCC5, SLC33A1, BIRC3, ADAM23, TRAF4, EPS8, SPATC1L, RPTOR, ABCB8, SEPTIN9, STX6, TBC1D30, GPATCH3, GNS, SMARCA4, MRPS7, GGA3, RAB3IP,
ATG14, LARP1, TXN2, ZNF2, TSN, PSMD1, DHRS13, TMEM116, ERP29, ADGRL1, VPS11, LIMA1, ITGB3BP, EFCAB7, CACTIN, STAU2, ZNF524, RABGAP1L, FIZ1, ELP3, RALGDS, EIF5A2, TMEM208, FBXL9P, BLOC1S4,
DENR, PPP5D1P, CALM3, MYCL, PRMT3, RTEL1, ACVR1B, NUDCD3, DICER1, MAP3K7, MRPS11, MRPL46, BAX, DUSP6, ZNF497, RXRA, SBK1, FAIM, NSD1, ZCCHC4, SPHK2, RPL18, KDM3A, QRICH1, TRUB2,
COQ4, NPEPPS, OAZ3, MRPL9, SCYL3, RMND1, DCPH1, ARID5B, NCBP2AS2, NCBP2, PSMD5, EIF3F, FSCN1, TNPO3, PLAGL1, KDM1A, AP2A2, SF3A3, KDM7A, GPRC5A, TFDP1, DDX23, VWA7, NOL8, CENPP,
LPCAT3, LMAN2, GRHL1, PUS10, PEX13, NDUFAB1, FLYWCH1, TMEM18, EIF1AD, BANF1, NOP16, HIGD2A, DNAJC30, BUD23, PEAK1, METTL1, HMG20A, EEF1AKMT3, DDX46, DPP3, HDAC6, CBX7, STRA6, SAP30, ATP6V1C1,
STYXL1, PRKCA, BMS1, NEXN, LSG1, DIP2A, UBE2E2, BAG6, SFXN1, RRAGC, UPK3B, KDM4C, FASN, NDUFS7, SMG8, NVL, SPTAN1, REEP4, METTL2A, DGAT2, ATP6V1H, PRAME, MRPL10, LRRC46, SH2B1,
RPS11, LUC7L2, TMEM59, SYNCRIP, DHRS3, KRT80, TM2D2, ADAM9, TIMM22, LTO1, SERP1, EIF2A, COX16, PDCD6IP, NFKBIA, NUF2, BNIP1, HOOK2, TTC32, TMEM203, NDOR1, CHD7, ZNF507, TMEM40, BRPF1,
ATG101, PLEKHF2, HOXC13, MINDY2, FBXL3, DNPEP, PRR3, GNL1, SART3, ISCU, ZGPAT, CAPRIN2, C17orf58, ARFRP1, MAN2A2, CHIC2, ZNF830, CCT6B, LRFN4, CACNA2D2, CHMP7, NFU1, MAN2C1, USP28, PHF21A,
MYL12A, ACTN4, PSMG2, CEP76, KDSR, NDUFB5, MRPL47, WWP1, SF3B3, COG4, SSNA1, ANAPC2, AAAS, RNASEK, EIF3H, FEM1A, BACH2, FOS, FMC1-LUC7L2, FMC1, PATZ1, JMJD1C, CFAP206, RPS14, NAPA,
TFAP2C, IKZF2, AIFM1, KMT5B, DTNB, CENPBD1P, FAM133B, MAZ, IGF1R, DNAH5, COPS7B, KLHL12, LRRC23, METTL2B, USF2, RFX1, SYT7, INTS1, CUTC, COX15, THAP6, HSPBP1, GTF2H4, UBE2L3, GABRR1,
PHIP, GTF3C5, PRKCE, MB, WBP1L, CSTF1, AURKA, TBL3, S100A2, DPP8, NDUFA9, ATXN7L3, AKAP3, FAM222B, EIF2S1, ATP6V1D, ADCY9, VPS52, RPS18, UBXN2A, PRPF6, CHD1, URM1, LASP1, VGLL4,
UTP3, MRPL1, ETV4, PTK2, ATXN7L2, ZCWPW1, MEPCE, XAB2, SEC13, RBPJ, MSS51, PXT1, KCTD20, FCHSD2, AFF4, RPL5, COMMD2, CABIN1, IFT140, CRAMP1, NFASC, CCDC174, SPRTN, EXOC8, ZNF17,
TMEM41A, IRF2BP2, BSG, MAP3K1, EFNA3, HSPA9, COASY, TTC31, MARCHF2, CCDC142, TSC1, GFI1B, C1QTNF1, COMMD4, RBKS, BABAM2, PSMA1, WDR53, FBXO45, FRMPD1, PTPN12, GCN1, EIF4A2, BRIX1, LYPLA1,
FAM162A, MIX23, TSLIG3B, DNAJB12, ABT1, SLC24A1, INTS14, OAZ1, FZR1, ZNF3, TAOK1, GOLGA3, PHB2, MAPKAPK3, KLHL32, GFER, SCAF11, KMT2D, BIRC2, UPF1, TIMM50, GOSR2, ZMPSTE24, RPL23A, PTPRG,
PKP2, ZBTB14, RCE1, LRRC47, ZC3HC1, MRPL21, IGHMBP2, LAMTOR1, CTBP1, TRIQK, LCOR, OXNAD1, DPH3, TMEM242, CCNI, PES1, REXO4, TMEM167B, ZNF217, CSTF2, CNPY2, MELK, MAST2, LYPLAL1, GAB2,
CCDC88A, AP3S2, CBX6, C19orf48P, NDUFB3, MED23, HYCC2, GTF2H3, EIF2B1, EXOSC5, BCKDHA, PRSS22, CD55, CCAR2, SUGCT, MPLKIP, ZNF609, KAT6A, DIABLO, PTBP3, RWDD1, MAPKAPK5, ZBTB18, MLLT10, RBM19,
NDUFS3, KBTBD4, COLEC11, MRFAP1, REXO1, PMPCB, SPPL3, ERGIC2, NSA2, GFM2, ELAPOR2, CMIP, MED1, EIF4H, OBSL1, INHA, PKNOX1, PNO1, SGO1, WDR74, PTP4A3, AUTS2, ARMC8, PTCD3, POLR1A,
CFAP36, TEFM, KICS2, SEMA5B, LIFR, COPS4, RBM14-RBM4, RBM14, GNB1, TIPARP, TAGLN2, GPRASP3, TCERG1, PPP2R5A, PVALEF, KMT5C, LMTK1, SNRPC, MTIF2, ERCC6L2, ULK4, THAP1, HERC5, ALKBH3, STAT5B,
RYK, PARD6B, GTF2A1, SLX4IP, POMZP3, CRKL, SMURF1, ZNF292, TXNL4B, PPP2R3B, DHX38, ARPC2, MED20, BYSL, SRSF6, DRC9, YTHDF2, FANCD2, COMMD8, EVPLL, ATOH7, FEZ1, NFE2, ALG14, AMOTL1,
GSDMD, TMEM266, MRPS33, VILL, MRPL40, HIRA, FBXL5, COLEC12, RABEP1, P4HB, ATG9A, ANKZF1, BRWD1, SGTA, MRPL27, EME1, DOHH, RALGPS2, ELP5, CTDNEP1, NF2, HHAT, MRPL53, CACYBP, C3orf70,
AMMECR1, MCM7, AP4M1, NCAPH2, LMF2, SNX19, ARRDC3, BTBD3, TJP3, DUS2, DDX28, KLF16, TENT2, SYT12, SLPI, TOR1AIP1, AVEN, NEK6, TM9SF4, BRF2, NXT2, ZNF451, SLC6A6, OPA1, MTF2,
ADARB1, TRAPPC2L, TCTA, RPS7, RHOA, GALNS, SREK1IP1, CWC27, KIAA1586, EXOC6, PIK3C2B, SNX12, PLSCR1, MED6, ZRANB2, PIK3R3, CAPS2, PPP1R37, SIAH1, RNFT1, DUS3L, RBM28, MAGOH, NUDT5, GTPBP4,
CHEK1, CDC123, GLCCI1, C20orf141, PFDN1, PALB2, DCTN5, PHF3, POFUT3, TSPAN7, RUVBL1, PAPSS1, NR4A1, GTF2H2C, WDR89, TPD52L2, THAP12, GVQW3, GRWD1, TRIM37, TMCC1, LFNG, CCNL1, MSL2, USPL1,
PAFAH2, HMGB1, ZC3H7A, FZD1, MAF1, ARFGEF2, CALM2, ZNF787, UBE2E3, HP1BP3, PTPRF, YEATS2, ATP6V0B, UBXN4, HR, PHF12, PDE12, NSD2, DENND2B, ORAI3, MRPL54, ACACA, APBB1, MAPK8IP1, INKA2,
DDX20, NCOA5, GNB2, CEP43, PIH1D2, NKAPD1, SGPL1, ATF6, GUCA2A, USP6NL, SEC61B, H4C4, ALG2, HEMK1, FAM174C, CBLL1, ASCC1, ANAPC16, SRSF11, MINK1, H4C15, H4C14, THEM4, SLC35A4, NCAPD2,
MRPL51, GTF2IRD2B, DHX15, APBB3, SRCAP, PXN, MRPL48, LOC730183, CPEB2, NR1H2, GYPB, TMEM248, MYOG, FHL2, TCP11L2, IPO11, ZAR1L, PCID2, CUL4A, BRCA2, CASS4, SKIDA1, MRPS23, EFTUD2, DNAAF19,
SETD3, RUFY1, CCNK, ABCA5, PEPD, RPL27, LGALSL, HNRNPU, EML2, PFDN4, SYT1, GSN, SINHCAF, BCL2L13, GRK7, SRCIN1, PPARGC1A, DNAJB2, RPS12, CEP63, ANAPC13, THOC1, INO80D, SULF1, CCNG2,
ROCK2, PMVK, CWC25, C2CD5, AFAP1, SIRT4, MADD, CTBS, ALDH3B2, ACP3, POLR3B, EFR3A, GPAT4, RPL37, INTS7, GTF2H2, DTL, BBS1, PSMC3, FZD3, SELENOH, PWP2, LOC102724159, GPSM1, PROSER1

Factor: HDAC3 (histone deacetylase 3)
